XMD8-92
Homo sapiens, KEA3, KinomeScan library

Content: kinases bound by a drug in KINOMEscan assays

Kinases bound (13):
- ABL1 (ABL proto-oncogene 1, non-receptor tyrosine kinase)
- ALK (ALK receptor tyrosine kinase)
- DCLK1 (doublecortin like kinase 1)
- DCLK2 (doublecortin like kinase 2)
- GAK (cyclin G associated kinase)
- MAPK7 (mitogen-activated protein kinase 7)
- PLK4 (polo like kinase 4)
- ROS1 (ROS proto-oncogene 1, receptor tyrosine kinase)
- RPS6KA1 (ribosomal protein S6 kinase A1)
- RPS6KA6 (ribosomal protein S6 kinase A6)
- TNK1 (tyrosine kinase non receptor 1)
- TNK2 (tyrosine kinase non receptor 2)
- TTK (TTK protein kinase)
